# Abnormal Parietal Bone Morphology MP:0000109

Organism: Mus musculus
Source: Enrichr library MGI Mammalian Phenotype Level 4 2024
Set type: genes associated with a phenotype
Resource: http://www.informatics.jax.org/

Genes (31):
- Alkbh1 (alkB homolog 1, histone H2A dioxygenase)
- Alpl (alkaline phosphatase, liver/bone/kidney)
- Alx4 (aristaless-like homeobox 4)
- Atf4 (activating transcription factor 4)
- Braf (B-Raf proto-oncogene, serine/threonine kinase)
- Cpap (centrosome assembly and centriole elongation protein)
- Csf1 (colony stimulating factor 1 (macrophage))
- Dlx5 (distal-less homeobox 5)
- Dlx6 (distal-less homeobox 6)
- Fbln1 (fibulin 1)
- Fgfr3 (fibroblast growth factor receptor 3)
- Flnb (filamin, beta)
- Foxn3 (forkhead box N3)
- Gja1 (gap junction protein, alpha 1)
- Gli2 (GLI-Kruppel family member GLI2)
- Hectd1 (HECT domain E3 ubiquitin protein ligase 1)
- Kat6b (K(lysine) acetyltransferase 6B)
- Lmx1a (LIM homeobox transcription factor 1 alpha)
- Mks1 (MKS transition zone complex subunit 1)
- Mmp14 (matrix metallopeptidase 14 (membrane-inserted))
- Mn1 (Mn1 proto-oncogene, transcriptional regulator)
- Nog (noggin)
- Pdgfra (platelet derived growth factor receptor, alpha polypeptide)
- Ptch1 (patched 1)
- Runx2 (runt related transcription factor 2)
- Sf3b4 (splicing factor 3b, subunit 4)
- Sik3 (SIK family kinase 3)
- Sp3 (trans-acting transcription factor 3)
- Sp8 (trans-acting transcription factor 8)
- Tnfrsf11b (tumor necrosis factor receptor superfamily, member 11b (osteoprotegerin))
- Wnt1 (WNT family member 1)
